Set: MATN1-AS1
Species: Homo sapiens
Database: Enrichr library lncHUB lncRNA Co-Expression
Set type: genes whose expression correlates most with the named gene across public RNA-seq samples
Resource: https://amp.pharm.mssm.edu/lnchub/

Genes (100):
- IQCC (IQ motif containing C)
- MNX1 (motor neuron and pancreas homeobox 1)
- CA8 (carbonic anhydrase 8 (inactive))
- SWI5 (SWI5 homologous recombination repair protein)
- EPOR (erythropoietin receptor)
- SPACA6 (sperm acrosome associated 6)
- POLM (DNA polymerase mu)
- INO80E (INO80 complex subunit E)
- GPR83 (G protein-coupled receptor 83)
- LRCH4 (leucine rich repeats and calponin homology domain containing 4)
- ZNF76 (zinc finger protein 76)
- WDR86 (WD repeat domain 86)
- APBB3 (amyloid beta precursor protein binding family B member 3)
- DRC11 (dynein regulatory complex subunit 11)
- CHKB-CPT1B (CHKB-CPT1B readthrough (NMD candidate))
- HYI (hydroxypyruvate isomerase (putative))
- LRP5L (LDL receptor related protein 5 like (pseudogene))
- ACP6 (acid phosphatase 6, lysophosphatidic)
- PRAG1 (PEAK1 related, kinase-activating pseudokinase 1)
- TMEM35B (transmembrane protein 35B)
- SFI1 (SFI1 centrin binding protein)
- TMEM266 (transmembrane protein 266)
- RRBP1 (ribosome binding protein 1)
- TMED4 (transmembrane p24 trafficking protein 4)
- MATN1 (matrilin 1)
- INO80B-WBP1 (INO80B-WBP1 readthrough (NMD candidate))
- E4F1 (E4F transcription factor 1)
- HEMK1 (HemK methyltransferase 1, mitochondrial release factors N(5)-glutamine)
- ZBTB48 (zinc finger and BTB domain containing 48)
- ZNF251 (zinc finger protein 251)
- NEIL1 (nei like DNA glycosylase 1)
- IGFL2 (IGF like family member 2)
- PHF1 (PHD finger protein 1)
- CADPS (calcium dependent secretion activator)
- NAA80 (N-alpha-acetyltransferase 80, NatH catalytic subunit)
- ADRA2C (adrenoceptor alpha 2C)
- ADGRG2 (adhesion G protein-coupled receptor G2)
- PIDD1 (p53-induced death domain protein 1)
- XPC (XPC complex subunit, DNA damage recognition and repair factor)
- FAM229A (family with sequence similarity 229 member A)
- TMEM132C (transmembrane protein 132C)
- NPNT (nephronectin)
- RUSF1 (RUS family member 1)
- KCNJ2 (potassium inwardly rectifying channel subfamily J member 2)
- SZT2 (SZT2 subunit of KICSTOR complex)
- NMRK1 (nicotinamide riboside kinase 1)
- IL34 (interleukin 34)
- NCR1 (natural cytotoxicity triggering receptor 1)
- CLASRP (CLK4 associating serine/arginine rich protein)
- CLK3 (CDC like kinase 3)
- KCNK15 (potassium two pore domain channel subfamily K member 15)
- SH2B1 (SH2B adaptor protein 1)
- CENATAC (centrosomal AT-AC splicing factor)
- DOK7 (docking protein 7)
- GAL3ST3 (galactose-3-O-sulfotransferase 3)
- OSR2 (odd-skipped related transciption factor 2)
- B3GNT9 (UDP-GlcNAc:betaGal beta-1,3-N-acetylglucosaminyltransferase 9)
- PKDCC (protein kinase domain containing, cytoplasmic)
- PRND (prion like protein doppel)
- MUTYH (mutY DNA glycosylase)
- CPLANE2 (ciliogenesis and planar polarity effector complex subunit 2)
- CCDC102A (coiled-coil domain containing 102A)
- MZF1 (myeloid zinc finger 1)
- CLK2 (CDC like kinase 2)
- PAM (peptidylglycine alpha-amidating monooxygenase)
- FBF1 (Fas binding factor 1)
- SLC47A1 (solute carrier family 47 member 1)
- CBY3 (chibby family member 3)
- CABP7 (calcium binding protein 7)
- CXCL14 (C-X-C motif chemokine ligand 14)
- SYF2 (SYF2 pre-mRNA splicing factor)
- RGL3 (ral guanine nucleotide dissociation stimulator like 3)
- SLC25A45 (solute carrier family 25 member 45)
- CRYGN (crystallin gamma N)
- LZTS2 (leucine zipper tumor suppressor 2)
- NXF1 (nuclear RNA export factor 1)
- TOE1 (target of EGR1, exonuclease)
- ZRSR2 (zinc finger CCCH-type, RNA binding motif and serine/arginine rich 2)
- MORN1 (MORN repeat containing 1)
- CCDC24 (coiled-coil domain containing 24)
- AKAP17A (A-kinase anchoring protein 17A)
- UQCC5 (ubiquinol-cytochrome c reductase complex assembly factor 5)
- CHKB (choline kinase beta)
- ACCS (1-aminocyclopropane-1-carboxylate synthase homolog (inactive))
- RSRP1 (arginine and serine rich protein 1)
- SOX14 (SRY-box transcription factor 14)
- BEND7 (BEN domain containing 7)
- CTSH (cathepsin H)
- LCN12 (lipocalin 12)
- MAX (MYC associated transcriptional regulator X)
- TMEM234 (transmembrane protein 234)
- CACNA1F (calcium voltage-gated channel subunit alpha1 F)
- TBX3 (T-box transcription factor 3)
- GALNT16 (polypeptide N-acetylgalactosaminyltransferase 16)
- SSC4D (scavenger receptor cysteine rich family member with 4 domains)
- MUS81 (MUS81 structure-specific endonuclease subunit)
- SDK2 (sidekick cell adhesion molecule 2)
- FCHSD1 (FCH and double SH3 domains 1)
- OR2S2 (olfactory receptor family 2 subfamily S member 2)
- BTBD19 (BTB domain containing 19)
